regulation of lymphocyte apoptotic process
Homo sapiens, Gene Ontology annotations

Any process that modulates the occurrence or rate of lymphocyte death by apoptotic process.

Identifier: GO:0070228
Parent terms: is a regulation of leukocyte apoptotic process
Regulates: regulates lymphocyte apoptotic process
Child terms with annotated genes: regulation of B cell apoptotic process (14); negative regulation of lymphocyte apoptotic process (22); positive regulation of lymphocyte apoptotic process (13); regulation of T cell apoptotic process (26); regulation of natural killer cell apoptotic process (1)
Aspect: biological process
Evidence codes: IMP mutant phenotype

Genes annotated directly (1):
- CD3G (CD3 gamma subunit of T-cell receptor complex): involved in, IMP PMID:12407027

Further genes annotated to more specific terms (41):
ADAM8 ARG2 AURKB BBC3 BCL10 BCL6 BIRC7 BMP4 BTK CCL5 CD274 CD74 FADD FNIP1 FOXP1 IDO1 IL10 IL2 IRS2 JAK3 LGALS16 LGALS3 LGALS9 LGALS9B LGALS9C
MIF MIR17HG NOC2L ORMDL3 PERP PIP PRELID1 PRKCQ PRKD2 PTCRA RIPK3 RORC ST3GAL1 TP53 TSC22D3 ZC3H8
